Structure: antennal lobe glomerulus VC4
Species: Drosophila melanogaster
Database: Alliance of Genome Resources curated wild-type expression
Description: Ventro-central antennal lobe glomerulus of the adult antennal lobe.
Identifier: FBbt:00007366
Synonyms: antennal glomerulus VC4
Parent terms: is a adult olfactory antennal lobe glomerulus

Genes expressed here (1):
- Or67c (Odorant receptor 67c): (adult stage, in situ reporter) PMID:24334704; (adult stage, in situ reporter) PMID:16139208; 1 more
